Organism: Drosophila melanogaster
Source: Alliance of Genome Resources curated wild-type expression

Genes expressed here (1):
- acj6 (abnormal chemosensory jump 6): (adult stage, in situ reporter) PMID:20808769; (adult stage, in situ reporter) PMID:18653555

Structure: adult antennal lobe projection neuron VC3 adPN
Adult uniglomerular antennal lobe projection neuron from the ad neuroblast lineage with dendrites that mainly innervate antennal lobe glomerulus VC3. This is the 16th cell type to be generated post-embryonically by neuroblast ALad1 (Yu et al., 2010). There are around four of these per hemisphere, they fasciculate with the medial antennal lobe tract and they are cholinergic (Bates et al., 2020).
Identifier: FBbt:00100387
Synonyms: adult antennal lobe projection neuron VC3l adPN; VC3 adPN; VC3_adPN; VC3l adPN
Parent terms: is a adult olfactory projection neuron; is a antennal lobe projection neuron to mushroom body; is a adult antennal lobe projection neuron to lateral horn; is a adult cholinergic neuron; is a adult uniglomerular antennal lobe projection neuron adPN
